Organism: Candida tropicalis MYA-3404
Source: Gene Ontology annotations
Aspect: biological process
Evidence codes: IEA electronic annotation

Genes annotated directly (1):
- USO1 (Uso1p): acts upstream of or within, IEA

GO term: vesicle fusion with Golgi apparatus
The joining of the lipid bilayer membrane around a vesicle to the lipid bilayer membrane around the Golgi.
Identifier: GO:0048280
Parent terms: is a vesicle fusion; is a Golgi organization; part of Golgi vesicle transport
